Gene set: nucleoside triphosphate biosynthetic process (GO:0009142)
Species: Danio rerio
Database: FishEnrichr library GO Biological Process GeneRIF Predicted zscore
Set type: genes predicted for the term from their co-expression with genes already linked to it

Genes (77):
panx1a, pals1a, mybpc2b, dtnba, mpeg1.1, erbb3a, rapsn, ybx1, myo1cb, paics, trim63a, cav1, tmod4, smyd1a, mylpfa, rnf207b, myf6, myo18aa, hspb7, actn2b, mical2a, jam3b, amotl2a, smyd1b, pvalb7,
pdlim7, tnnt2a, akt2, ifi30a, tfap2c, gna12a, nos1, mef2ca, pdlim5a, dlst, rgs2, mybpc1, mcamb, mustn1b, ppp2r3a, lrrc39, itgb1a, mthfd1b, mmp15b, havcr1, cap2, lyn, stac3, pgk1, cd2ap,
krt8, zdhhc16a, ldb3a, tpm4a, iars1, rtn4a, dusp6, mbtps1, pitpnaa, chrnd, uqcrb, rock2a, rbm24b, nppa, rpl5a, hspg2, atp1a2a, unc45b, hspb11, grna, cav3, gamt, inppl1a, fzd2, msrb3,
vdac2, plod1a
